Organism: Caenorhabditis elegans
Source: WormBase phenotype annotations

Genes whose perturbation gives this phenotype (5):
- fcd-2 (FANCD2): (allele) WBPaper00028819; (RNAi) WBPaper00028819
- rho-1 (Ras-like GTP-binding protein rhoA): (RNAi) WBPaper00026850
- sec-23 (Protein transport protein SEC23): (RNAi) WBPaper00006236
- Y41E3.464 (ncRNA): (RNAi) WBPaper00028819
- Y41E3.8 (Glycine Rich Secreted Protein): (RNAi) WBPaper00028819

Phenotype: precocious oogenesis
Relatively unspecialized germ cells prematurely acquire the specialized properties of mature oocytes.
Identifier: WBPhenotype:0001385
Parent terms: is a oogenesis variant; is a precocious heterochronic variations
